ZNF337 (zinc finger protein 337)
Homo sapiens, TransmiR v3, ChIP-seq

Level 1: binding at a predicted promoter (7):
- hsa-mir-12136
- hsa-mir-1302-10
- hsa-mir-1302-3
- hsa-mir-4485
- hsa-mir-4793
- hsa-mir-626
- hsa-mir-7-3

Level 2: binding at a promoter supported by high-throughput data (3):
hsa-mir-5001, hsa-mir-2909, hsa-mir-6859-3
